# protein localization to endoplasmic reticulum

Organism: Canis lupus familiaris
Source: Gene Ontology annotations
Aspect: biological process
Evidence codes: IEA electronic annotation

A process in which a protein is transported to, or maintained in, a location within the endoplasmic reticulum.

Genes annotated directly (2):
- DDRGK1 (DDRGK domain containing 1): involved in, IEA
- PPP1R15A (protein phosphatase 1 regulatory subunit 15A): involved in, IEA

Further genes annotated to more specific terms (12):
- ANKRD13C (ankyrin repeat domain 13C)
- ERLEC1 (endoplasmic reticulum lectin 1)
- FREY1 (Frey regulator of sperm-oocyte fusion 1)
- HSPA5 (heat shock protein family A (Hsp70) member 5)
- INSIG1 (insulin induced gene 1)
- INSIG2 (insulin induced gene 2)
- KDELR1 (KDEL endoplasmic reticulum protein retention receptor 1)
- KDELR2 (KDEL endoplasmic reticulum protein retention receptor 2)
- KDELR3 (KDEL endoplasmic reticulum protein retention receptor 3)
- LOC609055 (protein RER1-like)
- OS9 (OS9 endoplasmic reticulum lectin)
- RER1 (retention in endoplasmic reticulum sorting receptor 1)

Identifier: GO:0070972
Synonyms: protein localisation in endoplasmic reticulum; protein localization in endoplasmic reticulum; protein localization in ER
Parent terms: is a protein localization to organelle
Child terms with annotated genes: maintenance of protein localization in endoplasmic reticulum (12)
